ZC3H11A HepG2
Homo sapiens, ENCODE eCLIP, as collected in the RBP Gene Set Collection v1.0

Content: genes whose RNA carries reproducible eCLIP peaks of the protein in the named cell line

Bound RNAs (723):
HNRNPDL, KMT2C, AFDN, STX16-NPEPL1, SPPL2B, TMED9, GOLGA6L9, NUP107, HSD17B11, COLGALT1, TGFBR2, CPSF7, SRP54, MINK1, ABCD4, APOL1, ZNF518A, TRIM41, RNF123, CALU, ABCC1, LRRFIP1, RNF43, DMTN, RAB24,
ANKRA2, LINC01089, SPTBN1, VAV2, NPTN, TRPC4AP, TUBA1C, FREM1, IFNGR2, SLC7A6, COL7A1, DCAF8, TRMT2A, TAB3, ISCU, VPS54, CSNK1D, MAU2, HGD, E2F4, SLC6A4, ARHGAP27, CCT7, RILPL1, TNFRSF19,
TNRC6A, ZNF331, PSMC6, ZC3H7A, ARID5B, ZFP36L2, EHHADH, PDHA1, IL4R, GPX3, GRB2, TENT4B, NPEPL1, SLC25A36, RPH3AL, CLCN6, LSG1, ZNF91, TXNDC11, PLXNB2, FAM120A, ERAP1, SLC22A31, SLC5A6, MSH5-SAPCD1,
SUN1, ELMOD3, SAPCD1, HSP90B1, SLC7A2, PUM1, AAMP, VSNL1, ZFAND5, VPS4B, FST, CYP4F3, ZNF775, PLCG1, BCL6, FUS, PTP4A1, PHF10, ADD3, AOC3, RNF44, CAPRIN2, ITIH3, HNRNPU, CDK18,
WDR59, FOXJ3, LRRC27, PCSK6, CCDC14, GAA, EML3, ANKRD10, RERE, ILF3, PRRC2B, WAC, ENTPD6, NEK9, UHRF2, DAZAP1, PRRC2A, KNTC1, KIF1C, CDC50A, PCED1A, NCOA2, TNS3, ZNF516, RNF149,
GCC2, ENPP1, EHBP1, INSR, PFKFB4, ZIM2, CALCRL-AS1, CCNL1, GCN1, VAPA, ARHGAP17, MTG1, PLXNB1, SEC24C, INPPL1, IST1, FARP1, NINL, GAS5, DYNLRB2-AS1, RBM22, P3H1, PRPF40A, TM9SF4, ULK1,
GGA1, MERTK, COL18A1, TST, GIPC1, KMT2B, AFMID, AGXT, MST1P2, ZNF512, STX16, KLHL17, N4BP2L2, GDF15, STK36, NHLRC3, PON2, DUS1L, ENGASE, SGK1, NUP153, OXER1, STAG3L5P-PVRIG2P-PILRB, FDPS, GTF3C5,
GOLGA3, INTS4, L3MBTL1, DIP2A, ZFYVE27, PTPRN2, USP34, MIA2, HDAC6, NAP1L4, ZDHHC16, KRIT1, IMPA1, DOCK4, TGFBI, RHOF, NLGN2, CALCOCO1, UBA5, ZSCAN29, MAP4K3-DT, PAN2, NDRG2, MHENCR, ASNS,
PCK1, MLLT10, KLHDC2, TRAF7, TMEM41B, RXRB, LGALS8, SLC39A5, TRABD, TNKS, VMP1, TTC17, PEG10, AHSA2P, AMDHD2, ING4, ABCC2, ETFA, MCTS2, ACIN1, GOLGA8B, OGT, LLGL2, SNHG1, PCGF3,
GGNBP2, PNPLA3, KYAT1, RCN1, SRRM2, RBM25, BCL2L2, GATD1, TFPI, NPLOC4, MRNIP, VARS2, NISCH, ZFPL1, AGAP1, LUC7L3, MATN3, ARHGEF10L, AMPD2, ATP1B3, B3GNT2, YTHDC1, KIAA0319L, LAMA5, NECAB3,
SRSF6, LCN12, RPS17, LCOR, SNRNP70, NARF, ATP6V1G2-DDX39B, CLASP1, LPIN3, NOP58, ENOSF1, SLCO4A1, RFNG, RTN4, MAN2A2, NSUN2, TMEM94, TMEM259, MIR210HG, ITIH2, FNBP4, PERP, GSDMB, GET4, PDPK1,
DIDO1, ZMYND8, SLC7A5, BRD2, PIKFYVE, C2orf42, IGFBP1, DDX21, TMEM165, ELOVL5, ARID3A, OAZ1, AKAP17A, ARGLU1, DDX3Y, NPHP3-ACAD11, GRIPAP1, PRDX5, CLUH, HEXIM1, SPRY1, PANK2, SH2B1, SEC31A, MBNL3,
LARS1, NOTUM, ACAP3, GABPB1-AS1, ACTR1B, ACSM3, TPR, PSMA3-AS1, ZDHHC7, SMARCA1, PDCD6, TIAL1, SDC2, LAP3, TOP2A, TNFAIP3, PTS, CUL4A, GNPAT, CLDN12, ARID4B, KANK1, KIAA0232, SON, AHNAK,
PKN2, PSME2, PPIL2, SRSF5, PTBP2, MAT2A, RABGAP1, CCNI, HACL2, HDHD2, HNRNPH1, PHAF1, MED23, PTAR1, GLS, CTU2, SCN9A, ZNF451, LMBR1L, AFTPH, RTEL1-TNFRSF6B, ORC2, PDE8A, TNS1, RAB12,
ZNF316, SFT2D2, CLTC, HMGN3, CEP43, MTSS1, ARHGEF16, VWCE, KAT2A, CD46, ZMYND11, KRT8, ACAD11, CLASP2, NGDN, AMT, LAMP2, GTPBP3, HM13, PSME3IP1, RSRP1, DSTN, RHOT2, SEMA3B, EIF2B5,
MAPKAPK2, PDIA5, EIF4A1, HEXA, VAMP2, GOLGA8A, INF2, FOXP1, DDI2, MDN1, STXBP6, SLC17A9, MXD3, ERBIN, PAXBP1, SRSF2, HMGCS1, MAFG, DDX5, CCNL2, PCNA, FBXW11, LAMB2, SREBF1, TEPSIN,
DOCK5, NFATC2IP, EPS8, C4BPB, HS1BP3, PECR, PIK3C2A, NR1H4, EXOC3L4, DRD4, GPC3, HACD3, CELSR3, RAB11FIP3, TM2D3, CTNNB1, PILRB, IRF2BP2, COG3, TAOK2, NPEPPS, ENTPD5, TRIM33, AMBRA1, RAVER1,
MLXIPL, NCAPG2, RBM39, GLB1, TARBP1, GCH1, ATG4B, PDCD6-AHRR, COL27A1, HECTD1, ASGR2, PDXDC1, CHRD, PRP4K, FANCL, RAB18, ZFYVE16, ENO2, CEMIP2, PEG3, VPS13C, PREB, ANKZF1, RTEL1, MACF1,
PARD6B, FLVCR1, SRSF11, AHCYL1, COA4, QTRT1, MIR34AHG, GDPD5, IL17RB, SPG7, IQGAP3, LGR5, UBE2E1, MARCHF6, HP1BP3, ATP2A1, FGFR4, SYMPK, MST1, AMZ2, EPM2AIP1, DGKD, STAT6, RPS6, AFP,
COL9A3, FKBP10, EWSR1, RHBG, NELFCD, USP14, ARFGEF2, POLR3E, AIG1, EFNA1, RNF166, SLC20A1, EMD, ABCC6, TRIM27, HJURP, CYFIP1, DAD1, EPS8L2, RALGAPB, CRIM1, KDM3A, MARCHF7, MATCAP1, CHDH,
SETD5, TRIM56, FRAS1, IGF2, MCEE, NR5A1, NFRKB, UTRN, ZMYM3, TMED2, SLC35H1, PSME1, DVL3, DROSHA, CNDP2, PPP6R2, CHD8, RNF4, NOL4L, JAK3, AXIN2, DDX17, MBNL2, CFB, CTTN,
NACA, MYO1B, PSRC1, KHNYN, EIF6, RGL2, DDX39B, FHIP2A, KHDC4, SIN3B, RBM5, CFI, ARFRP1, QSOX1, EIF4G2, ZNF217, HSPA9, CDK5RAP3, PHKA2, GPR35, TRAPPC6B, ZNF512B, GABRE, UBL5, KIFC2,
TAB2, GLYCTK, UGT2B7, LRP1, PLSCR4, POLR2G, SLC6A8, TMEM181, BCL2L2-PABPN1, AGRN, NFAT5, TMEM150A, NEDD4L, MIR210, PPIL4, BAP1, TCERG1, CAT, NEAT1, TNPO3, ZNF655, PCNX3, VEGFA, SDR39U1, CLUHP3,
STK25, NFE2L2, PLPP3, SAT1, FGG, ATXN2L, ATP11A, MVD, DHRS3, PAH, RARS1, METTL17, HMGA2, GMDS-DT, TJAP1, SPHK1, CRK, BHLHE40, NAB1, PKP4, EEPD1, ATP6V1G1, KANTR, WSB1, ABCG5,
REPIN1, CLK1, HEXB, NDRG1, SEL1L, MICU2, RBBP7, CCAR1, TIA1, D2HGDH, ENTR1, MRPS5, XPO1, PURPL, ATP5PO, CCDC183, KTN1, ASXL1, COA5, EIF4G1, ASB3, SERPINF1, INO80E, SMG1, RALGDS,
SF3B1, BTAF1, E2F1, NKTR, RSRC2, MRPS18B, ANXA4, CDCA7, SCML1, MTCH1, COPA, LPIN2, MBTPS1, WDR6, NUDCD3, BDH1, HEPACAM, PCMTD1, TTLL3, SGSM2, UGT2A3, HNRNPH3, METAP1, PPP1R13L, SIRT7,
P4HB, ITM2C, GREB1, ATP6V0B, PICALM, LGMN, SLC5A9, PIEZO1, SORT1, QRICH1, RSL1D1, FMNL2, COL2A1, NUP210, CSNK1G2, HDAC3, AP1G2, DDX3X, PKD1, APLP2, ACSS2, UBR4, ATM, FNDC3B, HS3ST3B1,
F11, PATZ1, RPL41, ARPC4-TTLL3, SUZ12, ARFGAP1, BLTP1, TRMU, CTBP1, SLC2A4RG, ROBO1, NAA16, FGFR3, ENC1, SMARCD2, ZFAND2B, PTPRA, PSPH, NAA40, GAS2, UNC13D, LARP1B, TASOR2, ATP2A2, EPS8L3,
SPOUT1, HLA-B, TRAF4, THOC2, AKR1A1, EDC4, ZFHX3, SERPINF2, AGL, ZKSCAN1, CYC1, NBR1, ARMH4, CTSH, ADSS1, COL9A2, URM1, SCRN2, UBE2G2, IP6K2, MGME1, DDX42, SS18L1
